Organism: Rattus norvegicus
Source: miRDB v6.0
Method: targets predicted by MirTarget, scored from 50 to 100; a score above 80 is most likely real

Predicted targets, score 80 to 90 (12):
Tmem165 Cyp2s1 Gng5 Ipo7 Mycn Ctsb Pou3f1 Slc17a7 Cd79b Adam19 Arhgef3 Zfyve9

Predicted targets, score 90 to 100 (1):
- Sult5a1 (sulfotransferase family 5A, member 1)

Transcript models since retired from RefSeq, score 80 or more (1):
NM_001107900

microRNA: rno-miR-3099
